Organism: Mus musculus
Source: Alliance of Genome Resources disease annotations
Evidence codes: IEA electronic annotation

Associated genes (6):
- Btc (betacellulin, epidermal growth factor family member): marker via orthology, IEA based on BTC (Hsa)
- Daxx (Fas death domain-associated protein): implicated via orthology, IEA based on DAXX (Hsa)
- Mgmt (O-6-methylguanine-DNA methyltransferase): implicated via orthology, IEA based on MGMT (Hsa)
- Pgf (placental growth factor): implicated via orthology, IEA based on PGF (Hsa) | marker via orthology, IEA based on PGF (Hsa)
- Slc2a2 (solute carrier family 2 (facilitated glucose transporter), member 2): marker via orthology, IEA based on SLC2A2 (Hsa)
- Sstr4 (somatostatin receptor 4): marker via orthology, IEA based on SSTR4 (Hsa)

Further genes annotated to more specific terms (3):
- Men1 (multiple endocrine neoplasia 1)
- Igf1r (insulin-like growth factor I receptor)
- Met (met proto-oncogene, receptor tyrosine kinase)

Disease: pancreatic endocrine carcinoma
An islet cell tumor that has material basis in epithelial cells.
Identifier: DOID:1798
Synonyms: carcinoma of endocrine pancreas; islet cell carcinoma; islet cell carcinomas; Islet Cell Tumor, Malignant; malignant neoplasm of islets of Langerhans; pancreatic neuroendocrine carcinoma
Parent terms: is a pancreatic cancer; is a islet cell tumor; is a adenocarcinoma
Child terms with annotated genes: gastrinoma (5)
